Organism: Mus musculus
Source: CellMarker 2.0
Tissue: Blood vessel
Condition: normal

Marker genes (1):
- Scarb1 (scavenger receptor class B, member 1): reported as CD36; experiment (PMID 34910626)

Cell type: Capillary cell, Blood vessel
Papers: Coronary blood vessels from distinct origins converge to equivalent states during mouse and human development. eLife 2021 (PMID 34910626)
